Organism: Drosophila melanogaster
Source: Gene Ontology annotations
Aspect: molecular function
Evidence codes: IBA biological aspect of ancestor; IDA direct assay; IEA electronic annotation; ISM sequence model; ISS sequence or structural similarity

Genes annotated directly (19):
- Amph (Amphiphysin): enables, ISS; IBA
- Arfip (Arfaptin): enables, IDA PMID:23596322; IBA
- CG42853 (uncharacterized protein): enables, IDA PMID:31757972
- CG8176 (uncharacterized protein): enables, ISM PMID:23926047
- Cip4 (Cdc42-interacting protein 4): enables, ISM PMID:23926047
- EndoA (Endophilin A): enables, IDA PMID:22998870; IDA PMID:27720484
- FER (FER tyrosine kinase): enables, ISM PMID:23926047
- mim (missing-in-metastasis): enables, IDA PMID:20385776; IBA
- Nost (Nostrin): enables, ISM PMID:23926047
- Nubpl (NUBP iron-sulfur cluster assembly factor, mitochondrial): enables, IDA PMID:34950192
- nwk (nervous wreck): enables, ISM PMID:23926047
- Pi3K68D (Phosphatidylinositol 3-kinase 68D): enables, IDA PMID:8749393
- PICK1 (Protein interacting with C kinase 1): enables, IBA; ISM PMID:19757495
- rpr (reaper): enables, IDA PMID:17998202
- Rtnl1 (Reticulon-like1): enables, IDA PMID:31757972
- Rtnl2 (Rtnl2): enables, IDA PMID:31757972
- snz (snazarus): enables, ISM PMID:18478054
- Synd (Syndapin): enables, IBA; ISM PMID:23926047
- Syt14 (Synaptotagmin 14): enables, IBA; ISS PMID:12801916

Genes annotated directly: enables, IEA (6):
lap beta-Spec Efa6 kst unc-13 Hip1

Genes annotated directly: enables, IBA (7):
- CG12964 (uncharacterized protein)
- CG13728 (uncharacterized protein)
- Gle1 (Gle1 RNA export mediator)
- lqf (liquid facets)
- lqfR (liquid facets-Related)
- Nup35 (Nucleoporin 35kDa)
- Nup62 (Nucleoporin 62kD)

Genes annotated directly: enables, ISS (5):
CenB1A EndoB Graf IRSp53 RhoGAP92B

Further genes annotated to more specific terms (78):
Abp1, AnxB10, AnxB11, AnxB9, Asap, Atg18a, Atg18b, Atg2, Atg8a, Atg8b, baz, BBS5, bnk, cert, CG11975, CG15602, CG15822, CG18659, CG30392, CG42638, CG44085, CG6299, CG6454, dia, drpr,
dsh, Esyt2, Exo70, FAM21, fliI, Gel, Gprk2, Klp98A, l(2)gd1, melt, Moe, Myd88, Myo31DF, Myo61F, neur, NimC4, Opa1, Osbp, pbl, Pcyt1, Pcyt2, PsGEF, ptc, qua, qvr,
Rbpn-5, rdgB, RhoGAP15B, Rph, Rubicon, sau, Sec3, SH3PX1, Sin1, smo, Snx1, Snx21, Snx27, Snx3, Snx6, Sptz, step, Svil, Syt1, Syt12, Syt4, Syt7, Sytalpha, Sytbeta, Trpml,
Ttd14, vib, Vps36

GO term: phospholipid binding
Binding to a phospholipid, a class of lipids containing phosphoric acid as a mono- or diester.
Identifier: GO:0005543
Parent terms: is a lipid binding
Child terms with annotated genes: phosphatidylserine binding (9); calcium-dependent phospholipid binding (13); 1-phosphatidylinositol binding (2); phosphatidylethanolamine binding (3); phosphatidylcholine binding (5); GPI anchor binding (1); phosphatidic acid binding (7); phosphatidylglycerol binding (1); phosphatidylinositol phosphate binding (55); ceramide 1-phosphate binding (2)
